Organism: Homo sapiens
Source: Enrichr library Jensen TISSUES (part 2 of 6)
Set type: genes or proteins expressed in a tissue or cell type
Resource: http://tissues.jensenlab.org/

Genes, continued:
CIMAP1D, CIMAP2, CIMAP3, CIMIP2A, CIMIP2B, CIMIP2C, CIMIP4, CIMIP6, CINP, CIP2A, CIPC, CIRBP, CIROZ, CIRSR, CISD1, CISD2, CISD3, CISH, CIT, CITED2, CITED4, CIZ1, CKAP2, CKAP2L, CKAP4,
CKAP5, CKB, CKLF, CKM, CKMT1A, CKMT1B, CKMT2, CKS1B, CKS2, CLASP1, CLASP2, CLASRP, CLBA1, CLCA1, CLCA2, CLCA4, CLCC1, CLCF1, CLCN1, CLCN2, CLCN3, CLCN4, CLCN5, CLCN6, CLCN7,
CLDN1, CLDN11, CLDN12, CLDN15, CLDN16, CLDN18, CLDN19, CLDN2, CLDN25, CLDN3, CLDN4, CLDN5, CLDN6, CLDN7, CLDN8, CLDN9, CLDND1, CLEC11A, CLEC12A, CLEC14A, CLEC16A, CLEC1A, CLEC2B, CLEC2D, CLEC3A,
CLEC3B, CLEC4A, CLEC4C, CLEC4D, CLEC4E, CLEC4M, CLEC7A, CLGN, CLHC1, CLIC1, CLIC2, CLIC3, CLIC4, CLIC5, CLIC6, CLINT1, CLIP1, CLIP2, CLIP3, CLIP4, CLK1, CLK2, CLK3, CLK4, CLMB,
CLMN, CLMP, CLN3, CLN5, CLN6, CLN8, CLNS1A, CLOCK, CLP1, CLPB, CLPP, CLPS, CLPSL2, CLPTM1, CLPTM1L, CLPX, CLRN1, CLRN2, CLRN3, CLSPN, CLSTN1, CLSTN3, CLTA, CLTB, CLTC,
CLTCL1, CLU, CLUH, CLUL1, CLVS2, CLXN, CLYBL, CMAS, CMBL, CMC1, CMC2, CMC4, CMIP, CMKLR1, CMKLR2, CMPK1, CMPK2, CMSS1, CMTM1, CMTM2, CMTM3, CMTM4, CMTM6, CMTM7, CMTM8,
CMTR1, CMTR2, CMYA5, CNBD1, CNBD2, CNBP, CNDP2, CNEP1R1, CNGB3, CNIH1, CNIH2, CNIH3, CNIH4, CNKSR1, CNKSR2, CNKSR3, CNMD, CNN1, CNN2, CNN3, CNNM1, CNNM2, CNNM3, CNNM4, CNOT1,
CNOT10, CNOT11, CNOT12, CNOT2, CNOT3, CNOT4, CNOT6, CNOT6L, CNOT7, CNOT8, CNOT9, CNP, CNPPD1, CNPY1, CNPY2, CNPY3, CNPY4, CNR1, CNR2, CNRIP1, CNST, CNTD1, CNTF, CNTFR, CNTLN,
CNTN1, CNTN2, CNTN3, CNTN4, CNTN5, CNTN6, CNTNAP1, CNTNAP2, CNTNAP3, CNTNAP3B, CNTNAP4, CNTRL, CNTROB, COA1, COA3, COA4, COA5, COA6, COA7, COASY, COBL, COBLL1, COCH, COG1, COG2,
COG3, COG4, COG5, COG6, COG7, COG8, COIL, COL10A1, COL11A1, COL12A1, COL13A1, COL14A1, COL15A1, COL16A1, COL17A1, COL18A1, COL19A1, COL1A1, COL1A2, COL20A1, COL21A1, COL22A1, COL23A1, COL24A1, COL25A1,
COL27A1, COL28A1, COL2A1, COL3A1, COL4A1, COL4A2, COL4A3, COL4A5, COL4A6, COL5A1, COL5A2, COL5A3, COL6A1, COL6A2, COL6A3, COL6A6, COL7A1, COL8A1, COL8A2, COL9A3, COLEC10, COLEC11, COLEC12, COLGALT1, COLGALT2,
COMMD1, COMMD10, COMMD2, COMMD3, COMMD4, COMMD5, COMMD6, COMMD7, COMMD8, COMMD9, COMP, COMT, COMTD1, COP1, COPA, COPB1, COPB2, COPE, COPG1, COPG2, COPRS, COPS2, COPS3, COPS4, COPS5,
COPS6, COPS7A, COPS7B, COPS8, COPS9, COPZ1, COPZ2, COQ10A, COQ10B, COQ2, COQ3, COQ4, COQ5, COQ6, COQ7, COQ8A, COQ8B, COQ9, CORO1A, CORO1B, CORO1C, CORO2A, CORO2B, CORO6, CORO7-PAM16,
COTL1, COX10, COX11, COX14, COX15, COX16, COX17, COX18, COX20, COX4I1, COX4I2, COX5A, COX5B, COX6A1, COX6A1P2, COX6B1, COX6C, COX7A1, COX7A2, COX7A2L, COX7B, COX7B2, COX7C, COX8A, COXFA4,
COXFA4L2, COXFA4L3, CP, CPA1, CPA2, CPA3, CPA4, CPA5, CPAMD8, CPAP, CPB1, CPB2, CPD, CPE, CPEB1, CPEB2, CPEB3, CPEB4, CPED1, CPLANE1, CPLANE2, CPM, CPN1, CPN2, CPNE1,
CPNE2, CPNE3, CPNE4, CPNE5, CPNE6, CPNE7, CPNE8, CPNE9, CPOX, CPPED1, CPQ, CPS1, CPSF1, CPSF2, CPSF3, CPSF4, CPSF4L, CPSF6, CPSF7, CPT1A, CPT1B, CPT1C, CPT2, CPTP, CPVL,
CPXCR1, CPXM1, CPXM2, CR1, CR1L, CRABP1, CRABP2, CRACD, CRACDL, CRACR2A, CRACR2B, CRADD, CRAMP1, CRAT, CRB2, CRB3, CRBN, CRCP, CREB1, CREB3, CREB3L1, CREB3L2, CREB3L3, CREB3L4, CREB5,
CREBBP, CREBL2, CREBRF, CREBZF, CREG1, CRELD1, CRELD2, CREM, CRH, CRHBP, CRHR2, CRIM1, CRIP1, CRIP2, CRIP3, CRIPAK, CRIPT, CRISPLD1, CRISPLD2, CRK, CRKL, CRLF1, CRLF3, CRLS1, CRMP1,
CRNKL1, CRNN, CROCC, CROT, CRP, CRPPA, CRTAM, CRTAP, CRTC1, CRTC2, CRTC3, CRX, CRY1, CRY2, CRYAB, CRYBA2, CRYBB1, CRYBB3, CRYBG1, CRYBG2, CRYBG3, CRYGS, CRYL1, CRYZ, CRYZL1,
CS, CSAD, CSDC2, CSDE1, CSE1L, CSF1, CSF1R, CSF2RA, CSF2RB, CSF3, CSF3R, CSGALNACT1, CSGALNACT2, CSH1, CSH2, CSHL1, CSK, CSKMT, CSMD2, CSMD3, CSNK1A1, CSNK1A1L, CSNK1D, CSNK1E, CSNK1G1,
CSNK1G2, CSNK1G3, CSNK2A1, CSNK2A2, CSNK2B, CSPG4, CSPP1, CSRNP1, CSRNP2, CSRNP3, CSRP1, CSRP2, CSRP3, CST1, CST3, CST4, CST6, CST7, CST8, CST9, CSTA, CSTB, CSTF1, CSTF2, CSTF2T,
CSTF3, CSTPP1, CT45A1, CT45A2, CT45A5, CT47A12, CT47A2, CT47B1, CT62, CT83, CTAG2, CTAGE1, CTAGE4, CTAGE8, CTAGE9, CTBP1, CTBP2, CTBS, CTC1, CTCF, CTCFL, CTDNEP1, CTDP1, CTDSP1, CTDSP2,
CTDSPL, CTDSPL2, CTF1, CTHRC1, CTIF, CTNNA1, CTNNA2, CTNNA3, CTNNAL1, CTNNB1, CTNNBIP1, CTNNBL1, CTNND1, CTNND2, CTNS, CTPS1, CTPS2, CTR9, CTRB1, CTRB2, CTRC, CTSA, CTSB, CTSC, CTSD,
CTSF, CTSG, CTSH, CTSK, CTSL, CTSS, CTSV, CTSW, CTSZ, CTTN, CTTNBP2, CTTNBP2NL, CTU2, CTXN1, CUBN, CUEDC1, CUEDC2, CUL1, CUL2, CUL3, CUL4A, CUL4B, CUL5, CUL7, CUL9,
CUTA, CUTC, CUX1, CUX2, CWC22, CWC25, CWC27, CWF19L1, CWF19L2, CWH43, CX3CL1, CX3CR1, CXADR, CXCL1, CXCL10, CXCL11, CXCL12, CXCL14, CXCL16, CXCL8, CXCL9, CXCR1, CXCR2, CXCR3, CXCR4,
CXCR5, CXCR6, CXorf38, CXorf58, CXXC1, CXXC5, CYB561, CYB561A3, CYB561D1, CYB561D2, CYB5A, CYB5B, CYB5D1, CYB5D2, CYB5R1, CYB5R2, CYB5R3, CYB5R4, CYB5R5, CYBA, CYBB, CYBC1, CYBRD1, CYC1, CYCS,
CYFIP1, CYFIP2, CYGB, CYLC1, CYLD, CYP11A1, CYP19A1, CYP1A1, CYP1B1, CYP20A1, CYP24A1, CYP26A1, CYP26B1, CYP26C1, CYP27A1, CYP2A13, CYP2A7, CYP2B6, CYP2D6, CYP2E1, CYP2J2, CYP2R1, CYP2S1, CYP2U1, CYP2W1,
CYP39A1, CYP46A1, CYP4B1, CYP4F11, CYP4F12, CYP4F2, CYP4V2, CYP4Z1, CYP51A1, CYP7A1, CYP7B1, CYREN, CYRIA, CYRIB, CYSLTR1, CYSLTR2, CYSRT1, CYSTM1, CYTH1, CYTH2, CYTH3, CYTH4, CYTIP, CYTL1, CYYR1,
CZIB, D2HGDH, D3DNK7, D6REZ9, D6RHG8, DAAM1, DAAM2, DAB1, DAB2, DAB2IP, DACH1, DACT1, DACT2, DACT3, DAD1, DAG1, DAGLA, DAGLB, DALRD3, DAND5, DAO, DAP, DAP3, DAPK1, DAPK2,
DAPK3, DAPL1, DAPP1, DARS1, DARS2, DAW1, DAXX, DAZAP1, DAZAP2, DBF4, DBF4B, DBI, DBN1, DBNDD1, DBNDD2, DBNL, DBP, DBR1, DBT, DBX1, DCAF1, DCAF10, DCAF11, DCAF12, DCAF12L1,
DCAF12L2, DCAF13, DCAF15, DCAF16, DCAF17, DCAF4, DCAF5, DCAF6, DCAF7, DCAF8, DCAF8L1, DCAKD, DCBLD1, DCBLD2, DCC, DCD, DCDC1, DCDC2, DCDC2C, DCHS1, DCHS2, DCK, DCLK1, DCLK2, DCLK3,
DCLRE1A, DCLRE1B, DCLRE1C, DCN, DCP1B, DCP2, DCPH1, DCPS, DCST1, DCTD, DCTN1, DCTN2, DCTN3, DCTN4, DCTN5, DCTN6, DCTPP1, DCUN1D1, DCUN1D2, DCUN1D3, DCUN1D4, DCUN1D5, DCXR, DDA1, DDAH1,
DDAH2, DDB1, DDB2, DDC, DDHD1, DDHD2, DDI1, DDI2, DDIAS, DDIT3, DDIT4, DDIT4L, DDN, DDO, DDOST, DDR1, DDR2, DDRGK1, DDT, DDTL, DDX1, DDX10, DDX17, DDX18, DDX19A,
DDX19B, DDX20, DDX21, DDX23, DDX24, DDX25, DDX27, DDX28, DDX31, DDX39A, DDX39B, DDX3X, DDX3Y, DDX4, DDX41, DDX42, DDX43, DDX46, DDX47, DDX49, DDX5, DDX50, DDX51, DDX52, DDX53,
DDX54, DDX55, DDX56, DDX59, DDX6, DDX60, DDX60L, DEAF1, DECR1, DECR2, DEDD, DEDD2, DEF6, DEF8, DEFA1, DEFA1B, DEFA3, DEFA4, DEFB1, DEFB104B, DEFB112, DEFB114, DEFB118, DEFB121, DEFB125,
DEFB127, DEFB129, DEFB131A, DEFB133, DEGS1, DEK, DELE1, DEMA1, DENND10, DENND1A, DENND1B, DENND1C, DENND2A, DENND2B, DENND2C, DENND2D, DENND3, DENND4A, DENND4B, DENND4C, DENND5A, DENND5B, DENND6A, DENND6B, DENR,
DEPDC1, DEPDC1B, DEPDC5, DEPDC7, DEPP1, DEPTOR, DERA, DERL1, DERL2, DERL3, DES, DESI1, DESI2, DET1, DEUP1, DEXI, DFFA, DFFB, DGAT1, DGAT2, DGCR2, DGCR6, DGCR6L, DGCR8, DGKA,
DGKD, DGKE, DGKH, DGKQ, DGKZ, DGLUCY, DGUOK, DHAS1, DHCR24, DHCR7, DHDDS, DHDH, DHFR, DHFR2, DHH, DHODH, DHPS, DHRS1, DHRS11, DHRS12, DHRS13, DHRS2, DHRS3, DHRS4, DHRS4L2,
DHRS7, DHRS7B, DHRS7C, DHRS9, DHRSX, DHTKD1, DHX15, DHX16, DHX29, DHX30, DHX32, DHX33, DHX34, DHX35, DHX36, DHX37, DHX38, DHX40, DHX57, DHX58, DHX8, DHX9, DIABLO, DIAPH1, DIAPH2,
DIAPH3, DICER1, DIDO1, DIMT1, DIO2, DIO3, DIP2A, DIP2B, DIP2C, DIP2C-AS1, DIPK1A, DIPK1B, DIPK1C, DIPK2A, DIPK2B, DIRAS1, DIRAS3, DIRC3, DIS3, DIS3L, DIS3L2, DISC1, DISP1, DISP3, DIXDC1,
DKC1, DKFZP666M039, DKFZP779J2370, DKK1, DKK2, DKK3, DKKL1, DLAT, DLC1, DLD, DLEC1, DLEU1, DLG1, DLG2, DLG3, DLG4, DLG5, DLGAP1, DLGAP2, DLGAP3, DLGAP4, DLGAP5, DLK1, DLL1, DLL3,
DLL4, DLST, DLX2, DLX3, DLX4, DLX5, DLX6, DMAC1, DMAC2, DMAC2L, DMAP1, DMBX1, DMD, DMKN, DMP1, DMPK, DMRT2, DMRT3, DMRTA1, DMRTA2, DMRTB1, DMRTC2, DMTF1, DMTN, DMWD,
DMXL1, DMXL2, DNA2, DNAAF1, DNAAF10, DNAAF11, DNAAF2, DNAAF5, DNAAF6, DNAAF9, DNAH1, DNAH10, DNAH11, DNAH12, DNAH14, DNAH17, DNAH2, DNAH3, DNAH5, DNAH6, DNAH7, DNAH8, DNAI2, DNAI3, DNAI4,
DNAI7, DNAJA1, DNAJA2, DNAJA3, DNAJA4, DNAJB1, DNAJB11, DNAJB12, DNAJB14, DNAJB2, DNAJB4, DNAJB5, DNAJB6, DNAJB7, DNAJB9, DNAJC1, DNAJC10, DNAJC11, DNAJC12, DNAJC13, DNAJC14, DNAJC15, DNAJC16, DNAJC17, DNAJC18,
DNAJC19, DNAJC2, DNAJC21, DNAJC24, DNAJC25, DNAJC25-GNG10, DNAJC27, DNAJC28, DNAJC3, DNAJC30, DNAJC4, DNAJC5, DNAJC6, DNAJC7, DNAJC8, DNAJC9, DNAL1, DNAL4, DNALI1, DNASE1, DNASE1L1, DNASE1L3, DNASE2, DNHD1, DNLZ,
DNM1, DNM1L, DNM2, DNM3, DNMBP, DNMT1, DNMT3A, DNMT3B, DNMT3L, DNPEP, DNPH1, DNTT, DNTTIP1, DNTTIP2, DOCK1, DOCK10, DOCK11, DOCK2, DOCK3, DOCK4, DOCK5, DOCK6, DOCK7, DOCK8, DOCK8-AS1,
DOCK9, DOHH, DOK1, DOK2, DOK3, DOK4, DOK5, DOK6, DOK7, DOLK, DOLPP1, DOP1A, DOP1B, DORIP1, DOT1L, DPAGT1, DPCD, DPEP2, DPF1, DPF2, DPH1, DPH2, DPH3, DPH5, DPH6,
DPH7, DPM1, DPM2, DPM3, DPP10, DPP4, DPP6, DPP7, DPP8, DPP9, DPPA2, DPPA4, DPPA5, DPT, DPY19L1, DPY19L2, DPY19L3, DPY19L4, DPY30, DPYD, DPYS, DPYSL2, DPYSL3, DPYSL4, DPYSL5,
DQX1, DR1, DRAM1, DRAM2, DRAP1, DRAXIN, DRC10, DRC11, DRC12, DRC2, DRC3, DRC4, DRC5, DRC7, DRC8, DRC9, DRD1, DRD2, DRD5, DRG1, DRG2, DRICH1, DROSHA, DRP2, DSC1,
DSC2, DSC3, DSCAML1, DSCC1, DSCR4, DSCR8, DSE, DSEL, DSG1, DSG2, DSG3, DSN1, DSP, DSPP, DST, DSTN, DSTYK, DTD1, DTD2, DTHD1, DTL, DTNA, DTNB, DTNBP1, DTWD1,
DTWD2, DTX1, DTX2, DTX3, DTX3L, DTX4, DTYMK, DUOX1, DUOXA1, DUOXA2, DUS1L, DUS2, DUS3L, DUS4L, DUSP1, DUSP10, DUSP11, DUSP12, DUSP14, DUSP16, DUSP18, DUSP19, DUSP2, DUSP22, DUSP23,
DUSP28, DUSP3, DUSP4, DUSP5, DUSP6, DUSP7, DUSP8, DUSP9, DUT, DVL1, DVL2, DVL3, DYDC1, DYM, DYNAP, DYNC1H1, DYNC1I1, DYNC1I2, DYNC1LI1, DYNC1LI2, DYNC2H1, DYNC2I1, DYNC2I2, DYNC2LI1, DYNLL1,
DYNLL2, DYNLRB1, DYNLRB2, DYNLT1, DYNLT2, DYNLT2B, DYNLT3, DYNLT5, DYRK1A, DYRK1B, DYRK2, DYRK3, DYRK4, DYSF, DZANK1, DZIP1, DZIP1L, DZIP3, E2F1, E2F2, E2F3, E2F4, E2F5, E2F6, E2F7,
E2F8, E4F1, E7EN36, E7ENT1, E7ENX8, E7EP86, E7EPV4, E7EQ38, E9PAM4, E9PJI5, EAF1, EAF2, EAPP, EARS2, EBAG9, EBF1, EBF3, EBF4, EBI3, EBNA1BP2, EBP, EBPL, ECD, ECE1, ECE2,
ECH1, ECHDC1, ECHDC2, ECHDC3, ECHS1, ECI1, ECI2, ECM1, ECM2, ECPAS, ECRG4, ECSIT, ECT2, ECT2L, EDA, EDA2R, EDAR, EDARADD, EDC3, EDC4, EDDM3A, EDDM3B, EDEM1, EDEM2, EDEM3,
EDF1, EDIL3, EDN1, EDN2, EDNRA, EDNRB, EDRF1, EEA1, EED, EEF1A1, EEF1A2, EEF1AKMT1, EEF1AKMT2, EEF1AKMT3, EEF1B2, EEF1D, EEF1E1, EEF2, EEF2K, EEF2KMT, EEFSEC, EEIG1, EEIG2, EEPD1, EFCAB10,
EFCAB11, EFCAB12, EFCAB13, EFCAB14, EFCAB3, EFCAB5, EFCAB6, EFCAB7, EFCAB8, EFCC1, EFEMP1, EFEMP2, EFHB, EFHC1, EFHD1, EFHD2, EFL1, EFNA1, EFNA2, EFNA4, EFNA5, EFNB1, EFNB2, EFR3A, EFR3B,
EFS, EFTUD2, EGF, EGFL6, EGFL7, EGFL8, EGFLAM, EGFR, EGLN1, EGLN3, EGR1, EGR2, EGR3, EHBP1, EHBP1L1, EHD1, EHD2, EHD3, EHD4, EHF, EHHADH, EHMT1, EI24, EID2, EID2B,
EIF1, EIF1AD, EIF1AX, EIF1AY, EIF1B, EIF2A, EIF2AK1, EIF2AK2, EIF2AK3, EIF2AK4, EIF2B1, EIF2B2, EIF2B3, EIF2B4, EIF2B5, EIF2D, EIF2S1, EIF2S2, EIF2S3, EIF2S3B, EIF3A, EIF3B, EIF3C, EIF3CL, EIF3D,
EIF3E, EIF3F, EIF3G, EIF3H, EIF3I, EIF3J, EIF3K, EIF3L, EIF3M, EIF4A1, EIF4A2, EIF4A3, EIF4B, EIF4E, EIF4E1B, EIF4E2, EIF4E3, EIF4EBP1, EIF4EBP2, EIF4EBP3, EIF4ENIF1, EIF4G1, EIF4G2, EIF4G3, EIF4H,
EIF5, EIF5A, EIF5A2, EIF5B, EIF6, EIPR1, ELAC1, ELAC2, ELANE, ELAPOR2, ELAVL1, ELF1, ELF2, ELF3, ELF4, ELFN2, ELK1, ELK3, ELK4, ELL, ELL2, ELL3, ELMO1, ELMO2, ELMO3,
ELMOD1, ELMOD2, ELMOD3, ELN, ELOA, ELOA2, ELOA3BP, ELOA3P, ELOB, ELOC, ELOF1, ELOVL1, ELOVL2, ELOVL3, ELOVL4, ELOVL5, ELOVL6, ELP1, ELP2, ELP3, ELP4, ELP5, ELP6, ELSPBP1, EMB,
EMC1, EMC10, EMC2, EMC3, EMC4, EMC6, EMC7, EMC8, EMC9, EMCN, EMD, EME1, EME2, EMID1, EMILIN1, EMILIN2, EML1, EML2, EML3, EML4, EML5, EML6, EMP1, EMP2, EMP3,
EMSY, EMX1, EN1, EN2, ENAH, ENAM, ENC1, ENDOD1, ENDOG, ENDOU, ENDOV, ENG, ENGASE, ENHO, ENKD1, ENO1, ENO2, ENO3, ENO4, ENOPH1, ENOSF1, ENOX1, ENOX2, ENPEP, ENPP1,
ENPP2, ENPP4, ENPP5, ENSA, ENTHD1, ENTPD1, ENTPD2, ENTPD3, ENTPD4, ENTPD5, ENTPD6, ENTPD7, ENTPD8, ENTR1, ENTREP1, ENTREP2, ENTREP3, ENY2, EOGT, EOLA1, EOMES, EP300, EP400, EP400P1, EPAS1,
EPB41, EPB41L1, EPB41L2, EPB41L3, EPB41L4A, EPB41L4B, EPB41L5, EPB42, EPC1, EPC2, EPCAM, EPCIP, EPDR1, EPG5, EPGN, EPHA1, EPHA10, EPHA2, EPHA3, EPHA4, EPHA5, EPHA6, EPHA7, EPHA8, EPHB1,
EPHB2, EPHB3, EPHB4, EPHX1, EPHX2, EPHX3, EPHX4, EPM2AIP1, EPN1, EPN2, EPN3, EPO, EPOR, EPPK1, EPRS1, EPS15, EPS15L1, EPS8, EPS8L1, EPS8L2, EPSTI1, EPX, EPYC, ERAL1, ERAP1,
ERAP2, ERBB2, ERBB3, ERBB4, ERBIN, ERC1, ERC2, ERCC1, ERCC2, ERCC3, ERCC4, ERCC5, ERCC6L, ERCC6L2, ERCC8, EREG, ERF, ERFE, ERG, ERG28, ERGIC1, ERGIC2, ERGIC3, ERH, ERI1,
ERI2, ERI3, ERICH1, ERICH2, ERICH5, ERICH6B, ERLEC1, ERLIN1, ERLIN2, ERMAP, ERMARD, ERMP1, ERN1, ERN2, ERO1A, ERO1B, ERP27, ERP29, ERP44, ERRFI1, ERV3-1, ERVFRD-1, ERVW-1, ESAM, ESCO1,
ESCO2, ESD, ESF1, ESPL1, ESPN, ESPNL, ESR1, ESR2, ESRP1, ESRP2, ESRRA, ESRRG, ESS2, ESYT1, ESYT2, ESYT3, ETAA1, ETF1, ETFA, ETFB, ETFBKMT, ETFDH, ETFRF1, ETHE1, ETNK1,
ETNK2, ETS1, ETS2, ETV1, ETV3, ETV4, ETV5, ETV6, ETV7, EVA1A, EVA1B, EVA1C, EVC, EVC2, EVI2A, EVI2B, EVI5, EVI5L, EVL, EVPL, EVX1, EVX2, EWSR1, EXD1, EXD2,
EXD3, EXO1, EXO5, EXOC1, EXOC2, EXOC3, EXOC3-AS1, EXOC3L1, EXOC3L2, EXOC3L4, EXOC4, EXOC5, EXOC6, EXOC6B, EXOC7, EXOC8, EXOG, EXOSC1, EXOSC10, EXOSC2, EXOSC3, EXOSC4, EXOSC5, EXOSC6, EXOSC7,
EXOSC8, EXOSC9, EXPH5, EXT1, EXT2, EXTL1, EXTL2, EXTL3, EYA2, EYA3, EYA4, EZH1, EZH2, EZHIP, EZR, F10, F11R, F12, F13A1, F13B, F2, F2R, F2RL1, F2Z313, F2Z352,
F2Z353, F3, F5, F5H2M6, F5H5A5, F5H7K9, F5H898, F6X152, F7, F8, F8A1, F8A2, F8A3, F8VRJ9, F9, FAABTP, FAAH, FAAH2, FAAP100, FAAP20, FAAP24, FABP1, FABP12, FABP2, FABP3,
FABP4, FABP5, FABP7, FADD, FADS1, FADS2, FADS3, FADS6, FAF1, FAF2, FAH, FAHD1, FAHD2A, FAHD2B, FAIM, FAM107A, FAM107B, FAM110A, FAM110B, FAM110D, FAM111A, FAM111B, FAM114A1, FAM114A2, FAM117A,
FAM117B, FAM120A, FAM120A2P, FAM120AOS, FAM120B, FAM120C, FAM124A, FAM124B, FAM131A, FAM131B, FAM133B, FAM135A, FAM135B, FAM13A, FAM13B, FAM13C, FAM149A, FAM149B1, FAM151A, FAM151B, FAM153A, FAM153B, FAM153CP, FAM156A, FAM161A,
FAM161B, FAM162A, FAM162B, FAM163A, FAM167A, FAM167A-AS1, FAM167B, FAM168A, FAM168B, FAM169BP, FAM170A, FAM170B, FAM171A1, FAM171A2, FAM171B, FAM174A, FAM174B, FAM174C, FAM177A1, FAM177B, FAM178B, FAM180A, FAM180B, FAM182B, FAM184A,
FAM184B, FAM185A, FAM186A, FAM186B, FAM187B, FAM193A, FAM193B, FAM194C, FAM199X, FAM204A, FAM209A, FAM20A, FAM20B, FAM20C, FAM216A, FAM216B, FAM217A, FAM217B, FAM219A, FAM219B, FAM21D, FAM220A, FAM221A, FAM221B, FAM222A,
FAM222B, FAM227A, FAM227B, FAM228B, FAM229B, FAM234A, FAM234B, FAM241A, FAM241B, FAM24A, FAM24B, FAM25G, FAM27B, FAM27C, FAM32A, FAM3A, FAM3B, FAM3C, FAM43A, FAM47A, FAM47B, FAM47E, FAM50A, FAM50B, FAM53A,
FAM53B, FAM53C, FAM76A, FAM76B, FAM78A, FAM78B, FAM81A, FAM81B, FAM86C1P, FAM89A, FAM89B, FAM8A1, FAM91A1, FAM9A, FAM9B, FAN1, FANCA, FANCB, FANCC, FANCD2, FANCE, FANCF, FANCG, FANCI, FANCL,
FANCM, FAP, FAR1, FAR2, FARP1, FARP2, FARS2, FARSA, FARSB, FAS, FASLG, FASN, FASTK, FASTKD1, FASTKD2, FASTKD3, FASTKD4, FASTKD5, FAT1, FAT2, FAT3, FAT4, FAU, FAXC, FAXDC2,
FBF1, FBH1, FBL, FBLIM1, FBLN1, FBLN2, FBLN5, FBLN7, FBN1, FBN2, FBN3, FBP1, FBP2, FBRS, FBRSL1, FBXL12, FBXL14, FBXL17, FBXL18, FBXL19, FBXL2, FBXL20, FBXL22, FBXL3, FBXL4,
FBXL5, FBXL6, FBXL7, FBXL8, FBXL9P, FBXO10, FBXO11, FBXO16, FBXO21, FBXO22, FBXO24, FBXO25, FBXO27, FBXO28, FBXO3, FBXO30, FBXO31, FBXO32, FBXO33, FBXO34, FBXO38, FBXO39, FBXO4, FBXO41, FBXO42,
FBXO43, FBXO44, FBXO45, FBXO46, FBXO47, FBXO5, FBXO6, FBXO7, FBXO8, FBXO9, FBXW10, FBXW10B, FBXW11, FBXW2, FBXW4, FBXW5, FBXW7, FBXW8, FBXW9, FCAR, FCER1G, FCER2, FCF1, FCGBP, FCGR1A,
FCGR1BP, FCGR2A, FCGR2B, FCGR3A, FCGR3B, FCGRT, FCHO1, FCHO2, FCHSD1, FCHSD2, FCMR, FCN1, FCN3, FCRL2, FCRL3, FCRL5, FCRLB, FCSK, FDCSP, FDFT1, FDPS, FDX1, FDXR, FECH, FEM1A,
FEM1B, FEM1C, FEN1, FER, FER1L6, FERMT1, FERMT2, FERMT3, FERRY3, FES, FETUB, FEZ1, FEZ2, FFAR2, FFAR3, FFAR4, FGA, FGB, FGD1, FGD2, FGD3, FGD4, FGD5, FGD6, FGF1,
FGF10, FGF13, FGF18, FGF19, FGF2, FGF3, FGF5, FGF7, FGF9, FGFBP1, FGFBP2, FGFR1, FGFR1OP2, FGFR2, FGFR3, FGFR4, FGFRL1, FGG, FGGY, FGL1, FGL2, FGR, FH, FHDC1, FHIP1A,
FHIP1B, FHIP2A, FHIP2B, FHIT, FHL1, FHL2, FHL3, FHOD1, FHOD3, FIBCD1, FIBIN, FIBP, FICD, FIG4, FIGN, FIGNL1, FILIP1, FILIP1L, FIMP1, FIP1L1, FIRRM, FIS1, FITM1, FITM2, FIZ1,
FJX1, FKBP10, FKBP11, FKBP14, FKBP15, FKBP1A, FKBP1B, FKBP1C, FKBP2, FKBP3, FKBP4, FKBP5, FKBP7, FKBP8, FKBP9, FKRP, FKTN, FLACC1, FLAD1, FLCN, FLG, FLG2, FLI1, FLII, FLJ20373,
FLJ22184, FLNA, FLNB, FLNC, FLOT1, FLOT2, FLRT1, FLRT2, FLRT3, FLT1, FLT3, FLT3LG, FLT4, FLVCR1, FLVCR2, FLYWCH1, FLYWCH2, FMC1, FMN2, FMNL1, FMNL2, FMNL3, FMO1, FMO2, FMO3,
FMO4, FMO5, FMOD, FMR1, FN1, FN3K, FN3KRP, FNBP1, FNBP1L, FNBP4, FNDC1, FNDC11, FNDC3A, FNDC3B, FNDC4, FNDC5, FNDC7, FNDC9, FNIP1, FNIP2, FNTA, FOCAD, FOLR1, FOLR2, FOS,
FOSB, FOSL1, FOSL2, FOXA3, FOXC1, FOXD3, FOXD4, FOXD4L1, FOXD4L3, FOXD4L4, FOXD4L5, FOXD4L6, FOXF1, FOXF2, FOXH1, FOXJ2, FOXJ3, FOXK2, FOXM1, FOXN1, FOXN2, FOXN3, FOXO1, FOXO3, FOXO4,
FOXP1, FOXP2, FOXP4, FOXQ1, FOXRED1, FOXRED2, FOXS1, FP15737, FPGS, FPR1, FPR2, FPR3, FRA10AC1, FRAS1, FRAT1, FRAT2, FREM1, FREM2, FREM3, FRG1, FRG1BP, FRG2, FRG2B, FRG2C, FRMD1,
FRMD3, FRMD4A, FRMD4B, FRMD5, FRMD6, FRMD7, FRMD8, FRMPD1, FRMPD4, FRRS1, FRS2, FRS3, FRY, FRYL, FRZB, FSAF1, FSCB, FSCN1, FSD1L, FSD2, FSIP1, FSIP2, FST, FSTL1, FSTL3,
FSTL4, FSTL5, FTCD, FTH1, FTL, FTMT, FTO, FTSJ1, FTSJ3, FUBP1, FUBP3, FUCA1, FUCA2, FUNDC1, FUNDC2, FUOM, FURIN, FUS, FUT1, FUT2, FUT3, FUT4, FUT5, FUT6, FUT8,
FUZ, FXN, FXR1, FXR2, FXYD2, FXYD3, FXYD5, FXYD6, FXYD7, FYB1, FYB2, FYCO1, FYN, FYRD1, FYTTD1, FZD1, FZD10, FZD2, FZD3, FZD4, FZD5, FZD6, FZD7, FZD8, FZR1,
G0S2, G2E3, G3BP1, G3BP2, G5E958, G5E9X9, G6PC3, G6PD, GAA, GAB1, GAB2, GAB3, GAB4, GABARAP, GABARAPL2, GABARAPL3, GABBR2, GABPA, GABPB1, GABPB2, GABRA2, GABRA3, GABRA4, GABRA6, GABRB1,
GABRB2, GABRE, GABRG3, GABRP, GABRQ, GABRR2, GAD1, GAD2, GADD45A, GADD45B, GADD45G, GADD45GIP1, GADL1, GAK, GAL, GAL3ST1, GAL3ST4, GALC, GALE, GALK1, GALK2, GALM, GALNS, GALNT1, GALNT10,
GALNT11, GALNT12, GALNT14, GALNT15, GALNT16, GALNT18, GALNT2, GALNT3, GALNT5, GALNT6, GALNT7, GALNT8, GALNTL5, GALNTL6, GALP, GALR2, GALT, GAMT, GANAB, GANC, GAP43, GAPDH, GAPDHS, GAPT, GAPVD1,
GAR1, GAREM1, GARIN1B, GARIN2, GARIN3, GARIN4, GARIN5A, GARIN5B, GARIN6, GARNL3, GARRE1, GARS1, GART, GAS1, GAS2, GAS2L1, GAS2L3, GAS6, GAS7, GAS8-AS1, GASK1A, GASK1B, GAST, GATA1, GATA2,
GATA3, GATA4, GATA6, GATAD1, GATAD2A, GATAD2B, GATB, GATC, GATD1, GATD3, GATM, GBA1, GBA2, GBE1, GBF1, GBGT1, GBP1, GBP2, GBP3, GBP4, GBP5, GBP7, GBX1, GC, GCA,
GCAT, GCC1, GCC2, GCDH, GCFC2, GCG, GCH1, GCHFR, GCK, GCKR, GCLC, GCLM, GCM1, GCN1, GCNA, GCNT1, GCNT2, GCNT3, GCNT4, GCOM1, GCSAM, GCSAML, GCSH, GDA, GDAP1,
GDAP1L1, GDAP2, GDE1, GDF10, GDF11, GDF15, GDF2, GDF3, GDF5, GDF6, GDI1, GDI2, GDNF, GDPD1, GDPD2, GDPD3, GDPD5, GEM, GEMIN2, GEMIN4, GEMIN5, GEMIN6, GEMIN7, GEMIN8, GEN1,
GET1, GET3, GET4, GFAP, GFER, GFI1, GFI1B, GFM1, GFM2, GFOD1, GFOD2, GFPT1, GFPT2, GFRA1, GFRA2, GFRA3, GFRAL, GFUS, GGA1, GGA2, GGA3, GGACT, GGCT, GGCX, GGH,
GGN, GGNBP2, GGPS1, GGT1, GGT2P, GGT5, GGT6, GGT7, GH2, GHDC, GHITM, GHR, GHSR, GID4, GID8, GIGYF1, GIGYF2, GIMAP1, GIMAP2, GIMAP4, GIMAP5, GIMAP6, GIMAP7, GIMAP8, GIN1,
GINM1, GINS1, GINS2, GINS3, GINS4, GIP, GIPC1, GIPC2, GIPC3, GIT1, GIT2, GJA1, GJA10, GJA3, GJA4, GJA5, GJA8, GJA9, GJB1, GJB2, GJB5, GJB6, GJB7, GJC1, GJC3,
GJD2, GJD3, GJD4, GK, GK5, GKAP1, GKN1, GLA, GLB1, GLB1L, GLB1L2, GLCCI1, GLCE, GLDC, GLDN, GLE1, GLG1, GLI1, GLI2, GLI3, GLIPR1, GLIPR1L2, GLIPR2, GLIS1, GLIS2,
GLIS3, GLMN, GLMP, GLO1, GLOD4, GLOD5, GLP2R, GLRA1, GLRA4, GLRB, GLRX, GLRX2, GLRX3, GLRX5, GLS, GLS2, GLT1D1, GLT6D1, GLT8D1, GLT8D2, GLTP, GLTPD2, GLUD1, GLUD2, GLUL,
GLYATL3, GLYCTK, GLYR1, GM2A, GMCL1, GMDS, GMEB1, GMEB2, GMFB, GMFG, GMIP, GMNN, GMPPA, GMPPB, GMPR, GMPR2, GMPS, GNA11, GNA12, GNA13, GNA14, GNA15, GNAI1, GNAI2, GNAI3

Set: Placenta
